Compound: WAY-278759
Species: Homo sapiens
Database: Probes & Drugs

Targets (7):
- NPC1 (NPC intracellular cholesterol transporter 1): biochemical pActivity 5.55
- PHKA2 (phosphorylase kinase regulatory subunit alpha 2): biochemical pActivity 4.75
- RAB9A (RAB9A, member RAS oncogene family): biochemical pActivity 5.8
- RORC (RAR related orphan receptor C): biochemical pActivity 4.9
- SMN1 (survival of motor neuron 1, telomeric): biochemical pActivity 5.1
- TIMM23 (translocase of inner mitochondrial membrane 23): biochemical pActivity 4.71
- TP53 (tumor protein p53): biochemical pActivity 4.9
